Organism: Mus musculus
Source: miEAA, GO Annotations indirect mature

microRNAs (8):
mmu-miR-384-5p, mmu-miR-30d-5p, mmu-miR-654-3p, mmu-miR-30c-5p, mmu-miR-30b-5p, mmu-miR-3073a-3p, mmu-miR-30e-5p, mmu-miR-30a-5p

microRNA set: carboxylic acid transmembrane transporter activity (GO:0046943)
